# PK-45P

Organism: Homo sapiens
Source: Harmonizome dataset Klijn et al., Nat. Biotechnol., 2015 Cell Line Gene Mutation Profiles
Set type: cell line
Association: gene-cell line associations by mutation of gene in cell line
Measurement: single nucleotide polymorphism by microarray

A immortal human cell line cell that has the characteristics: Human cell line derived from pancreatic carcinoma. RCB1973 is derived from the same patient. TKG0493(Deposited from Tohoku Univ.). (Cell Line Ontology, CLO_0050107)

Genes (160):
ACOX3, ADCK1, ALDH3A2, ANKRD16, ANKRD26, ANKRD52, BOP1, BRME1, CABLES2, CADPS2, CARS1, CCDC154, CCZ1B, CEP152, CHD6, CIC, CLDN3, CRYBG3, CTC1, CUL4A, CUL9, CYB5R1, DAPK1, DDX3X, DMXL2,
DNAAF4, DST, EED, EFR3A, EGFR, EIF2AK3, ENPP4, ENTPD2, ETAA1, FAM161B, FBXL9P, FBXO30, FEN1, FPGT, FRAS1, GALK1, GBP3, GOLGB1, GOLIM4, GPAT3, GRIP1, GRWD1, GTF2E2, HDAC4, HIVEP1,
HSBP1, HYLS1, IGSF9B, INSRR, ITGB6, ITSN1, JDP2, JMJD8, JUP, KAT6A, KCTD1, KIF20A, KIF21B, KIFBP, KRAS, KRT13, LAMC2, LAS1L, LMBRD2, LSS, LYPLA1, LYST, MAP3K1, MCAM, MFSD1,
MLH3, MPHOSPH10, MPPE1, MTBP, NBEAL2, NCOR2, NIPSNAP2, NME7, NRG4, NSMCE2, NSUN6, ODF2L, OSBPL6, OXR1, PATJ, PCNX2, PCSK9, PEX13, PHIP, PLCE1, PLEC, PLPP2, PLXNB2, PPIL1, PPP1R13B,
PPP1R3D, PPT1, PROB1, PRSS8, PTX3, RAB3GAP2, RABGAP1L, RAI14, RALGAPB, RBL1, RC3H1, RDH5, REEP5, REXO4, RNF145, RP1L1, SACK1H, SART3, SERINC5, SFPQ, SIX5, SLC34A3, SLC38A10, SLC39A14, SMAP2,
SPSB1, STAMBPL1, SUMF1, SYF2, TBC1D16, TBP, TFRC, TIGD1, TIGD5, TLK2, TRMT1L, TSC2, TTLL4, TUFT1, UBE4B, UBR5, UGP2, URB1, USP53, VCAN, WAC, WDFY3, WDR36, ZFHX3, ZFPM1,
ZIK1, ZMYM5, ZNF112, ZNF180, ZNF579, ZNF598, ZNF616, ZNF786, ZNHIT2, ZXDB
